# PD006062

Organism: Homo sapiens
Source: Probes & Drugs

Targets (4):
- KDR (kinase insert domain receptor): biochemical pActivity 6.44
- TNK2 (tyrosine kinase non receptor 2): biochemical pActivity 6.38
- JAK3 (Janus kinase 3): biochemical pActivity 6.85
- LCK (LCK proto-oncogene, Src family tyrosine kinase): biochemical pActivity 6.68
